Organism: Canis lupus familiaris
Source: Gene Ontology annotations
Aspect: biological process
Evidence codes: IEA electronic annotation; ISS sequence or structural similarity

Genes annotated directly (2):
- CTSS (cathepsin S): involved in, IEA
- CTSV (cathepsin V): involved in, ISS

Further genes annotated to more specific terms (39):
- A0A8I3NRG2
- A0A8I3P4A1
- A0A8I3P6S7
- A0A8I3P952
- A0A8I3PB96
- A0A8I3PTF6
- A0A8I3Q620
- A0A8I3QCF9
- A0A8I3QZI7
- A0A8I3RZ11
- A0A8I3S4T9
- AP3B1 (adaptor related protein complex 3 subunit beta 1)
- AZGP1 (alpha-2-glycoprotein 1, zinc-binding)
- B2M (beta-2-microglobulin)
- CALR (calreticulin)
- CTSE (cathepsin E)
- DLA-12 (MHC class I DLA-12)
- DLA-79 (MHC class Ib)
- DLA-DQA1 (major histocompatibility complex, class II, DQ alpha 1)
- DLA-DRB1 (MHC class II DLA DRB1 beta chain)
- DLA88 (MHC class I DLA-88)
- ERAP1 (endoplasmic reticulum aminopeptidase 1)
- FCER1G (Fc epsilon receptor Ig)
- HLA-DMA
- HLA-DMB
- HLA-DOA
- HLA-DQB2
- IFI30 (IFI30 lysosomal thiol reductase)
- IL10 (interleukin 10)
- LGMN (legumain)
- LOC100683099 (UL16-binding protein 1)
- LOC119876868 (DLA class I histocompatibility antigen, A9/A9 alpha chain-like)
- MFSD6 (major facilitator superfamily domain containing 6)
- P18466
- PDIA3 (protein disulfide isomerase family A member 3)
- PIKFYVE (phosphoinositide kinase, FYVE-type zinc finger containing)
- TAP2 (transporter 2, ATP binding cassette subfamily B member)
- TAPBP (TAP binding protein)
- TAPBPL (TAP binding protein like)

GO term: antigen processing and presentation of peptide antigen
The process in which an antigen-presenting cell expresses peptide antigen in association with an MHC protein complex on its cell surface, including proteolysis and transport steps for the peptide antigen both prior to and following assembly with the MHC protein complex. The peptide antigen is typically, but not always, processed from an endogenous or exogenous protein.
Identifier: GO:0048002
Synonyms: antigen presentation, peptide antigen; peptide antigen processing and presentation
Parent terms: is a antigen processing and presentation
Child terms with annotated genes: antigen processing and presentation of peptide antigen via MHC class Ib (13); antigen processing and presentation of peptide antigen via MHC class I (21); antigen processing and presentation of exogenous peptide antigen (22); antigen processing and presentation of endogenous peptide antigen (14); antigen processing and presentation of peptide antigen via MHC class II (21); peptide antigen assembly with MHC protein complex (18); peptide antigen transport (1)
